microRNA set: TRIM21
Species: Homo sapiens
Database: miEAA, miRTarBase mature

microRNAs (10):
hsa-miR-1206, hsa-miR-203a-5p, hsa-miR-2110, hsa-miR-4271, hsa-miR-4668-5p, hsa-miR-4725-3p, hsa-miR-6124, hsa-miR-6780b-5p, hsa-miR-759, hsa-miR-876-3p
